Organism: Mus musculus
Source: Gene Ontology annotations
Aspect: biological process
Further genes annotated only to more specific terms: 389
Evidence codes: IBA biological aspect of ancestor; IEA electronic annotation; IGI genetic interaction; IMP mutant phenotype; ISO sequence orthology; ISS sequence or structural similarity

Genes annotated directly (39):
- Armc2 (armadillo repeat containing 2): acts upstream of or within, IMP PMID:35451961 | involved in, IBA
- B3glct (beta-3-glucosyltransferase): acts upstream of or within, IMP PMID:33909046
- Catip (ciliogenesis associated TTC17 interacting protein): involved in, ISS; IBA; ISO
- Ccdc146 (coiled-coil domain containing 146): acts upstream of or within, IMP PMID:35451961
- Ccdc32 (coiled-coil domain containing 32): involved in, IMP PMID:32307552; IBA
- Ccdc88c (coiled-coil domain containing 88C): acts upstream of or within, IMP PMID:33929515
- Cep78 (centrosomal protein 78): involved in, IMP PMID:36206347; IMP PMID:36756949; ISS; IBA; 2 more
- Cfap126 (cilia and flagella associated protein 126): involved in, IMP PMID:25296022; IBA
- Cfap206 (cilia and flagella associated protein 206): acts upstream of or within, IMP (occurs in sperm) PMID:34255152
- Cfap43 (cilia and flagella associated protein 43): acts upstream of or within, IMP PMID:35451961
- Cfap44 (cilia and flagella associated protein 44): acts upstream of or within, IMP PMID:35451961
- Cfap57 (cilia and flagella associated protein 57): acts upstream of or within, IMP PMID:36752199
- Cfap61 (cilia and flagella associated protein 61): involved in, ISS
- Cfap70 (cilia and flagella associated protein 70): acts upstream of or within, IMP PMID:37352829
- Cimap3 (ciliary microtubule associated protein 3): acts upstream of or within positive effect, IMP (occurs in node) PMID:20643351 | involved in, IBA
- Cwh43 (cell wall biogenesis 43 C-terminal homolog): acts upstream of or within, IMP PMID:33459505
- Drc1 (dynein regulatory complex subunit 1): acts upstream of or within, IMP PMID:34169321
- Dzip1 (DAZ interacting protein 1): acts upstream of or within, IMP PMID:27979967
- Eno4 (enolase 4): acts upstream of or within, IMP (occurs in sperm) PMID:23446454
- Fam161a (family with sequence similarity 161, member A): acts upstream of or within, IMP (occurs in photoreceptor cell) PMID:24833722 | involved in, IBA
- Fbxo24 (F-box protein 24): acts upstream of or within, IMP PMID:38470475
- Ift46 (intraflagellar transport 46): acts upstream of or within, ISO PMID:17312020
- Ift80 (intraflagellar transport 80): acts upstream of or within, IMP PMID:32227389
- Mark4 (MAP/microtubule affinity regulating kinase 4): involved in, IEA; ISO
- Mns1 (meiosis-specific nuclear structural protein 1): acts upstream of or within, IMP (occurs in sperm) PMID:22396656 | involved in, IBA
- Nectin2 (nectin cell adhesion molecule 2): acts upstream of or within, IMP (occurs in sperm) PMID:10733589
- Nherf1 (NHERF family PDZ scaffold protein 1): involved in, IMP (occurs in ependyma; occurs in brain; part of plasma membrane organization; part of maintenance of epithelial cell apical/basal polarity) PMID:25775275
- Odad3 (outer dynein arm docking complex subunit 3): acts upstream of or within, IMP PMID:38920681
- Odf2 (outer dense fiber of sperm tails 2): involved in, ISO
- Pkd2 (polycystin 2, transient receptor potential cation channel): acts upstream of or within, ISO PMID:28154160
- Prickle1 (prickle planar cell polarity protein 1): involved in, IMP PMID:26883626
- Ropn1 (ropporin, rhophilin associated protein 1): acts upstream of or within, IGI with Ropn1l (occurs in cultured cell) PMID:23303679
- Rttn (rotatin): involved in, IEA
- Tmem107 (transmembrane protein 107): acts upstream of or within, IMP (occurs in palatal shelf) PMID:28954202
- Ttc17 (tetratricopeptide repeat domain 17): involved in, IBA; IEA; ISO
- Ttc29 (tetratricopeptide repeat domain 29): involved in, ISO
- Wdpcp (WD repeat containing planar cell polarity effector): acts upstream of or within, IMP PMID:24302887 | involved in, IBA
- Wdr19 (WD repeat domain 19): involved in, IEA
- Zic2 (zinc finger protein of the cerebellum 2): acts upstream of or within, IMP (occurs in primitive streak) PMID:24585447

Genes annotated directly: involved in, IBA (4):
Fam161b, Iqcg, Kifap3, Tsga10ip

GO term: cilium organization
A process that is carried out at the cellular level which results in the assembly, arrangement of constituent parts, or disassembly of a cilium, a specialized eukaryotic organelle that consists of a filiform extrusion of the cell surface. Each cilium is bounded by an extrusion of the cytoplasmic membrane, and contains a regular longitudinal array of microtubules, anchored basally in a centriole.
Identifier: GO:0044782
Synonyms: microtubule-based flagellum organization
Parent terms: is a organelle organization; is a plasma membrane bounded cell projection organization
Child terms with annotated genes: ciliary basal body organization (7); intraciliary transport (55); cilium assembly (388); cilium disassembly (14)
